microRNA set: GO0055091 phospholipid homeostasis
Species: Mus musculus
Database: miEAA, miRWalk GO mature

microRNAs (13):
- mmu-let-7b-5p
- mmu-miR-17-5p
- mmu-miR-19b-3p
- mmu-miR-223-3p
- mmu-miR-24-3p
- mmu-miR-26a-5p
- mmu-miR-301b-3p
- mmu-miR-324-3p
- mmu-miR-33-5p
- mmu-miR-340-5p
- mmu-miR-425-5p
- mmu-miR-758-3p
- mmu-miR-9-5p
